# MutLalpha complex binding

Organism: Macaca mulatta
Source: Gene Ontology annotations
Aspect: molecular function
Evidence codes: IEA electronic annotation

Binding to a MutLalpha mismatch repair complex.

Genes annotated directly (2):
- MSH2 (mutS homolog 2): contributes to, IEA
- MSH6 (mutS homolog 6): contributes to, IEA

Genes annotated directly: enables, IEA (4):
- WRN (WRN RecQ like helicase)
- ATR (ATR serine/threonine kinase)
- PCNA (proliferating cell nuclear antigen)
- TREX1 (three prime repair exonuclease 1)

Identifier: GO:0032405
Parent terms: is a mismatch repair complex binding
